Organism: Mus musculus
Source: miEAA, NPInter mature

microRNAs (4):
mmu-miR-183-5p, mmu-miR-202-5p, mmu-miR-425-5p, mmu-miR-489-3p

microRNA set: NONMMUG000454
